ZNF786 (Homo sapiens): relations recorded in curated interaction databases

ZNF786 interacts with AP2B1 (IntAct) [PMID 35044719]; CCNDBP1 (IntAct/BioGRID) [PMID 32296183]; CXCR6 (BioGRID) [PMID 28514442]; CYSRT1 (IntAct/BioGRID) [PMID 32296183]; GPALPP1 (IntAct/BioGRID) [PMID 28514442, 33961781]; HYOU1 (IntAct/BioGRID) [PMID 30021884]; KRTAP1-1 (IntAct/BioGRID) [PMID 32296183]; KRTAP1-3 (IntAct/BioGRID) [PMID 32296183]; KRTAP10-3 (IntAct/BioGRID) [PMID 25416956, 29892012]; KRTAP10-7 (IntAct/BioGRID) [PMID 32296183]; KRTAP10-8 (IntAct/BioGRID) [PMID 32296183]; KRTAP2-3 (BioGRID) [PMID 32296183]; KRTAP2-4 (IntAct/BioGRID) [PMID 32296183]; MDFI (IntAct/BioGRID) [PMID 32296183]; NBPF19 (BioGRID) [PMID 32296183]; NEMF (IntAct/BioGRID) [PMID 28514442]; NKTR (IntAct/BioGRID) [PMID 28514442, 33961781]; NOTCH2NLA (BioGRID) [PMID 32296183]; NOTCH2NLC (IntAct) [PMID 32296183]; PCDHA13 (IntAct/BioGRID) [PMID 28514442, 33961781]; SLC4A1AP (IntAct/BioGRID) [PMID 30021884]; TOPORS (IntAct/BioGRID) [PMID 28514442, 33961781]; VIRMA (BioGRID) [PMID 29507755].